Organism: Homo sapiens
Source: Gene Ontology annotations
Aspect: biological process
Evidence codes: IBA biological aspect of ancestor; IDA direct assay; IEA electronic annotation; IGI genetic interaction; IMP mutant phenotype; ISS sequence or structural similarity; TAS traceable author statement

Genes annotated directly (6):
- SLC1A6 (solute carrier family 1 member 6): involved in, IDA (occurs in plasma membrane) PMID:7791878; ISS
- SLC1A3 (solute carrier family 1 member 3): involved in, IDA PMID:26690923; IMP PMID:28032905; IMP PMID:8123008; IBA
- SLC1A1 (solute carrier family 1 member 1): involved in, IDA PMID:26690923; IMP PMID:8857541
- SLC1A4 (solute carrier family 1 member 4): involved in, TAS (occurs in hepatocyte; part of intracellular glutamate homeostasis) PMID:21757002
- SLC1A2 (solute carrier family 1 member 2): involved in, IDA PMID:15265858; IGI with UniProtKB:Q9WVK8 (occurs in astrocyte) PMID:20193040; TAS (occurs in hepatocyte; part of intracellular glutamate homeostasis) PMID:21757002; IDA PMID:26690923; 3 more
- NTSR1 (neurotensin receptor 1): involved in, IEA

GO term: L-glutamate import across plasma membrane
The directed movement of L-glutamate from outside of a cell, across the plasma membrane and into the cytosol.
Identifier: GO:0098712
Synonyms: L-glutamate import into cell; L-glutamate(1-) import into cell
Parent terms: is a L-glutamate transmembrane transport; is a amino acid import across plasma membrane
